# Diabetes pathways

Organism: Homo sapiens
Source: Enrichr library BioPlanet 2019
Set type: genes taking part in a curated pathway
Resource: https://tripod.nih.gov/bioplanet/

Genes (137):
ACADVL, ACTB, ADD1, ARFGAP1, ASNS, ATF3, ATF4, ATF6, ATP6V0D1, BCHE, CALR, CCL2, CD44, CPE, CTDSP2, CTSG, CUL7, CXCL8, CXXC1, DCP2, DCTN1, DDIT3, DDX11, DIS3, DNAJB11,
DNAJB9, DNAJC3, EDEM1, EIF2AK3, EIF2S1, ERN1, ERO1A, EXOC1, EXOC2, EXOC3, EXOC4, EXOC5, EXOC6, EXOC7, EXOC8, EXOSC1, EXOSC2, EXOSC3, EXOSC4, EXOSC5, EXOSC6, EXOSC7, EXOSC8, EXOSC9, EXTL3,
F2, FKBP14, GCG, GFPT1, GH1, GHRL, GOSR2, GSK3A, H19, HDGF, HERPUD1, HSP90B1, HSPA5, HYOU1, IGF1, IGF2, IGF2BP1, IGF2BP2, IGF2BP3, IGFALS, IGFBP1, IGFBP2, IGFBP3, IGFBP4, IGFBP5,
IGFBP6, INS, KDELR3, KHSRP, KIF5B, KLF4, KLHDC3, KLK3, LEP, LMNA, MBOAT4, MBTPS1, MBTPS2, MMP1, MMP2, MYC, MYDGF, MYO5A, NFYA, NFYB, NFYC, PAPPA, PAPPA2, PARN, PCSK1,
PCSK2, PDIA5, PDIA6, PLA2G4B, PLA2G7, PLG, PPP2R5B, PREB, RAB27A, SEC11A, SEC11C, SEC31A, SERP1, SHC1, SLC30A5, SLC30A6, SLC30A7, SNAP25, SPCS1, SPCS2, SPCS3, SRPRA, SRPRB, SSR1, STX1A,
SULT1A3, SYVN1, TATDN2, TLN1, TPP1, TSPYL2, VAMP2, WFS1, WIPI1, XBP1, YIF1A, ZBTB17
